# proline dehydrogenase activity

Organism: Xenopus laevis
Source: Gene Ontology annotations
Aspect: molecular function
Evidence codes: IEA electronic annotation

Catalysis of the reaction: L-proline + a quinone = (S)-1-pyrroline-5-carboxylate + a quinol + H+.

Genes annotated directly (2):
- prodh.L (proline dehydrogenase (oxidase) 1 L homeolog): enables, IEA
- prodh2.L (proline dehydrogenase (oxidase) 2 L homeolog): enables, IEA

Identifier: GO:0004657
Synonyms: proline oxidase activity
Parent terms: is a oxidoreductase activity, acting on the CH-NH group of donors, quinone or similar compound as acceptor
